Relations of Homo sapiens CRACR2A in MSigDB transcription factor motif sets, through Pathway Commons

CRACR2A has its expression controlled by REPIN1; SP1.